Organism: Homo sapiens
Source: Harmonizome dataset DISEASES Text-mining Gene-Disease Association Evidence Scores
Set type: disease
Association: gene-disease associations from automated text-mining of biomedical literature
Measurement: association by text-mining

Genes (45):
ELP4, SRPX2, KCNQ3, ATP13A4, MDGA2, KCNQ2, PNKD, SLC12A6, CDH9, DEPDC5, CELF4, DIAPH3, GRIN2A, CAMP, KCNQ5, LGI1, SEMA3C, RBFOX1, CTNNA3, KCNQ4, SHANK3, FOXP2, PLAUR, CNTNAP2, ADAMTS3,
ATP1A2, ITPA, ADAMTS4, EFS, TPT1, CDH13, SCN3A, FKTN, SCN8A, SCN1A, LARS1, RBFOX3, SCN2A, PVALB, MAPK14, PLG, FMR1, CTSB, CTSD, PLAU

Gene set: benign epilepsy with centrotemporal spikes
